GO term: ryanodine receptor complex
Species: Mus musculus
Database: Gene Ontology annotations
Description: A voltage-gated calcium-release channel complex of the sarcoplasmic or endoplasmic reticulum. It plays an important role in the excitation-contraction (E-C) coupling of muscle cells. RyR comprises a family of ryanodine receptors, widely expressed throughout the animal kingdom.
Identifier: GO:1990425
Parent terms: is a voltage-gated calcium channel complex; is a endoplasmic reticulum protein-containing complex; part of sarcoplasmic reticulum membrane
Aspect: cellular component
Evidence codes: IEA electronic annotation; IPI physical interaction; ISO sequence orthology; ISS sequence or structural similarity

Genes annotated directly (3):
- Ryr1 (ryanodine receptor 1, skeletal muscle): part of, IPI PMID:38507485; ISS
- Ryr2 (ryanodine receptor 2, cardiac): part of, IPI PMID:12324472; IEA; ISO
- Fkbp1a (FK506 binding protein 1a): part of, ISS
